Organism: Danio rerio
Source: Gene Ontology annotations
Aspect: biological process
Evidence codes: IDA direct assay; ISS sequence or structural similarity

Genes annotated directly (3):
- cyp2k22 (cytochrome P450, family 2, subfamily K, polypeptide 22): acts upstream of or within, IDA PMID:26308493
- abhd2b (abhydrolase domain containing 2, acylglycerol lipase b): involved in, ISS
- abhd2a (abhydrolase domain containing 2, acylglycerol lipase a): involved in, ISS

Further genes annotated to more specific terms (1):
hamp

GO term: response to progesterone
Any process that results in a change in state or activity of a cell or an organism (in terms of movement, secretion, enzyme production, gene expression, etc.) as a result of a progesterone stimulus.
Identifier: GO:0032570
Synonyms: response to progesterone stimulus
Parent terms: is a response to steroid hormone; is a response to ketone
Child terms with annotated genes: cellular response to progesterone stimulus (1)
